positive regulation of nucleocytoplasmic transport
Mus musculus, Gene Ontology annotations

Any process that activates or increases the frequency, rate or extent of the directed movement of substances between the nucleus and the cytoplasm.

Identifier: GO:0046824
Synonyms: up regulation of nucleocytoplasmic transport; up-regulation of nucleocytoplasmic transport; upregulation of nucleocytoplasmic transport
Parent terms: is a positive regulation of intracellular transport; is a regulation of nucleocytoplasmic transport
Regulates: positively regulates nucleocytoplasmic transport
Child terms with annotated genes: positive regulation of protein import into nucleus (57); positive regulation of protein export from nucleus (22); positive regulation of RNA export from nucleus (5); positive regulation of ribosomal subunit export from nucleus (1)
Aspect: biological process
Evidence codes: IEA electronic annotation; ISO sequence orthology

Genes annotated directly (1):
- Nedd4 (neural precursor cell expressed, developmentally down-regulated 4): involved in, IEA; ISO

Further genes annotated to more specific terms (81):
- 1700009N14Rik (RIKEN cDNA 1700009N14 gene)
- Akap5 (A kinase anchor protein 5)
- Akt1 (Akt serine/threonine kinase 1)
- Anp32b (acidic nuclear phosphoprotein 32 family member B)
- Bag3 (BCL2-associated athanogene 3)
- Brca1 (breast cancer 1, early onset)
- Camk1 (calcium/calmodulin-dependent protein kinase I)
- Camk4 (calcium/calmodulin-dependent protein kinase IV)
- Cdh1 (cadherin 1)
- Cdk1 (cyclin dependent kinase 1)
- Chp2 (calcineurin-like EF hand protein 2)
- Cpsf6 (cleavage and polyadenylation specific factor 6)
- Ctdspl2 (CTD small phosphatase like 2)
- Dhx9 (DExH-box helicase 9)
- Dmap1 (DNA methyltransferase 1-associated protein 1)
- Ect2 (epithelial cell transforming 2)
- Efcab7 (EF-hand calcium binding domain 7)
- Emd (emerin)
- Ep300 (E1A binding protein p300)
- Fam170a (family with sequence similarity 170, member A)
- Flna (filamin, alpha)
- Gas6 (growth arrest specific 6)
- Gli3 (GLI-Kruppel family member GLI3)
- Gper1 (G protein-coupled estrogen receptor 1)
- Gsk3b (glycogen synthase kinase 3 beta)
- Hcls1 (hematopoietic cell specific Lyn substrate 1)
- Hdac3 (histone deacetylase 3)
- Hsp90aa1 (heat shock protein 90, alpha (cytosolic), class A member 1)
- Hsp90ab1 (heat shock protein 90 alpha (cytosolic), class B member 1)
- Hyal2 (hyaluronoglucosaminidase 2)
- Ifng (interferon gamma)
- Il6 (interleukin 6)
- Ipo5 (importin 5)
- Jak2 (Janus kinase 2)
- Jup (junction plakoglobin)
- Khdrbs1 (KH domain containing, RNA binding, signal transduction associated 1)
- Lep (leptin)
- Mapk1 (mitogen-activated protein kinase 1)
- Mapk14 (mitogen-activated protein kinase 14)
- Mavs (mitochondrial antiviral signaling protein)
- Mdm2 (MDM2 proto-oncogene)
- Mllt6 (myeloid/lymphoid or mixed-lineage leukemia; translocated to, 6)
- Ncbp2 (nuclear cap binding protein subunit 2)
- Nrde2 (nrde-2 necessary for RNA interference, domain containing)
- Nutf2 (nuclear transport factor 2)
- Pik3r1 (phosphoinositide-3-kinase regulatory subunit 1)
- Pik3r2 (phosphoinositide-3-kinase regulatory subunit 2)
- Ppm1a (protein phosphatase 1A, magnesium dependent, alpha isoform)
- Prkaca (protein kinase, cAMP dependent, catalytic, alpha)
- Prkcd (protein kinase C, delta)
- Prkcq (protein kinase C, theta)
- Prkd1 (protein kinase D1)
- Prpf4b (pre-mRNA processing factor 4B)
- Psen1 (presenilin 1)
- Ptgs2 (prostaglandin-endoperoxide synthase 2)
- Ptpn22 (protein tyrosine phosphatase, non-receptor type 22 (lymphoid))
- Ptpn5 (protein tyrosine phosphatase, non-receptor type 5)
- Ran (RAN, member RAS oncogene family)
- Rapgef3 (Rap guanine nucleotide exchange factor (GEF) 3)
- Rasl2-9 (RAS-like, family 2, locus 9)
- Rbm22 (RNA binding motif protein 22)
- Riok2 (RIO kinase 2)
- Sfn (stratifin)
- Shh (sonic hedgehog signaling molecule)
- Sirt6 (sirtuin 6)
- Smo (smoothened, frizzled class receptor)
- Tardbp (TAR DNA binding protein)
- Tek (TEK receptor tyrosine kinase)
- Tgfb1 (transforming growth factor, beta 1)
- Tnfrsf1a (tumor necrosis factor receptor superfamily, member 1a)
- Tpr (translocated promoter region, nuclear basket protein)
- Trim28 (tripartite motif-containing 28)
- Uaca (uveal autoantigen with coiled-coil domains and ankyrin repeats)
- Ubr5 (ubiquitin protein ligase E3 component n-recognin 5)
- Wipf1 (WAS/WASL interacting protein family, member 1)
- Xbp1 (X-box binding protein 1)
- Xpo4 (exportin 4)
- Ywhae (tyrosine 3-monooxygenase/tryptophan 5-monooxygenase activation protein, epsilon polypeptide)
- Zc3h12a (zinc finger CCCH type containing 12A)
- Zic1 (zinc finger protein of the cerebellum 1)
- Zpr1 (ZPR1 zinc finger)
